# TRPS1 (transcriptional repressor GATA binding 1)

Organism: Homo sapiens
Source: ChEA3 tissue library, prostate
Content: genes co-expressed with the factor in samples of this tissue

Co-expressed genes (300):
TULP4, ZNF91, WDFY3, SYNE2, FOXN3, SETBP1, RP11-382A20.3, CRYBG3, TET2, CDC42BPA, BLTP1, SCAF8, NFAT5, MBNL3, LUZP2, AC010970.2, MTRNR2L3, PIK3R1, FOXF2, TNRC6B, ZNF483, CHD9, ARHGAP10, SLITRK3, ZBTB43,
BNC2, ZNF460, CEP85L, ATXN7L1, ZNF160, REV3L, USF3, CTTNBP2, SYNE1, PCDHB13, ZNF451, DOP1A, ARHGAP20, ARID1B, FAT4, ZNF462, KMT2C, ZNF417, ARID2, FAM120B, PLXNC1, PTPRS, NFIA, STARD9, LAMA2,
ATXN1, ABCA8, ZNF516, ZNF264, SENP6, ATF7IP, ROBO1, CDH23, ERCC6L2, DYRK1A, CALD1, LRBA, KIAA1210, DENND11, MBD5, SMG6, RREB1, DMD, MAML3, ZNF236, TTC3, IRGQ, KAT6A, ERBB4, LPP,
SATB1, MAP3K4, PCNX1, NHSL2, HOOK3, PHACTR2, SUPT20HL2, USP34, ZNF721, TNS1, TACC1, INO80D, PTCH1, MYO9A, LTN1, SYNPO2, PARD3B, AFF4, PGAP1, MECP2, ZNF470, MEIS2, NTS, ZNF407, ZNF426,
ZNF562, PKNOX2, ZNF606, ZNF318, ZNF808, FZD3, MAML2, KANSL1, CPEB4, TFDP2, BMPR2, CENPC, ZNF334, SLMAP, RORA, MAP1B, SSBP2, ZFHX3, KRABD5, NCOR1, ZBTB20, SBF2, MRTFB, FYCO1, ALMS1,
CBLB, BOD1L2, CREBRF, PBX1, RELCH, BICRAL, CREBBP, ZEB2, HECA, HMBOX1, SNTB2, ZNF708, PCM1, BRWD1, PREX2, SMARCA2, RASSF2, ZNF737, JAK2, MAVS, LATS1, ZNF532, RBMS3, ZNF429, PLEKHM3,
ZNF776, KALRN, PHC3, ZNF445, ARHGAP35, ANKRD44, COL4A4, TMEM181, PTPN13, EP300, ZNF141, FOXO3, LONP2, TBC1D9, BIRC6, PHF3, RUFY3, GAS7, SMAD2, ARRDC3, ARID5B, SYTL4, EXPH5, ZNF782, BPTF,
SHPRH, CST9L, DTNA, SLC8A1, MPDZ, TRIM38, SCN7A, RUNX1T1, RAPGEF2, PRND, ZNF124, ZNF507, MED28, LARGE1, WNK3, HERC1, FER, SENP5, BAZ2B, ITGA1, LRP6, MAGI1, DDX6, TNRC6A, SERPINA5,
INSR, CTD-2245F17.3, FBN1, OOSP2, CHD6, ZNF431, MAGEB1, CHD3, GREB1L, UBN2, DEFB123, PIEZO2, PRM1, KMT2E, TRANK1, H2BC1, DEFB119, FATE1, PRM2, ZNF292, NXF3, GPRASP1, PDE5A, AFF2, MACF1,
AFF1, KIAA1217, ZNF280D, DIAPH2, SSTR3, AKAP4, CRISPLD2, ST8SIA1, NR5A1, VPS13D, TBX22, H2AC1, SYCN, TRPC5OS, EPPIN-WFDC6, PLCB4, AOPEP, RC3H1, VPS53, RNF17, ZNF736, GAB1, NSD1, KLF9, NOTCH2,
TMEM229A, PER2, COL4A3, MYOCD, CARINH, KDM5D, ADAM22, PLEKHA5, DPEP1, RGPD8, TMEM106B, AUTS2, ARFGEF1, CSRNP3, SMCHD1, MAP3K2, CSMD1, BCL2, DCAF8L2, ZKSCAN1, ZNF551, MEIS1, RALGAPA1, ABCA1, PPP1R12B,
HDGFL1, NBEA, ZNF254, PLCL1, ZNF548, ZFP14, RNF180, CLASP2, CFLAR, NCOA2, SLF2, ZNF493, KMT2A, HELZ, SPTBN1, CLEC16A, SMCP, MAGI2, ZNF790, GATA4, ZNF506, TFPI, AASS, SLIT2, MMD2
